KMT2A (lysine methyltransferase 2A)
Homo sapiens, ChEA3 tissue library, lymphatic

Content: genes co-expressed with the factor in samples of this tissue

Co-expressed genes (300):
PRRC2C, EP300, SETD2, REL, PRDM2, SPEN, USF3, KAT6A, PHC3, HIVEP2, KMT2E, GATAD2B, BACH2, BRD10, SIPA1L1, ATXN7, USP24, PHACTR2P1, ASH1L, CHD2, C12orf42, RFX7, FBXL20, TNRC6B, KANSL1,
ZNF506, HIVEP1, NDE1, CREBBP, SESN3, PIAS1, NSD3, ZBTB25, ZCCHC2, CDK12, CCR7, CNOT1, NPAT, ZNF430, PHF3, CD44, KMT2C, OLA1P3, NIPBL, ATXN7L1, SLC12A6, ARID5B, TET2, SCAF4, MED13,
AC010733.5, ELK4, JARID2, SIN3A, MYCBP2, SP1, ZHX2, CTD-2017C7.3, BICRAL, SETD5, FAM117B, SMAD3, MTRNR2L6, CTD-2010I16.1, RP11-274B21.1, FOXP1, TRIM38, TAB2, PATL1, ZNF571, RP5-1000K24.2, AP000936.1, IGKV1-6, SIK3, HELB,
AC004824.1, AC004824.2, NECTIN4-AS1, EMSY, FNBP1, BPTF, FLACC1, TUT4, PPTC7, NUP153, MARF1, ZNF398, FAM193A, ATP5MFP6, AC131263.1, ZNF175, ZC3H12D, NFAT5, MTRNR2L10, ZNF141, RSBN1, WNK1, DNAJC19P5, SERPINB2, TMEM131,
RBM33, PROSER3, PHLPP2, SMG1, RNMT, SERTAD2, OTUD4, RP11-386I23.1, EZR, IL1B, SYNRG, MAP3K9, RP11-188C12.2, JMJD1C, WHAMM, MTRNR2L11, CTD-2370N5.3, XRN1, TMEM131L, AKAP11, CCNI, LRCH3, CBL, RP11-392O18.2, CDC42SE2,
AL365202.1, RP11-44D5.1, P2RY10, DDX6, RUBCN, CCDC174, RLF, GNA13, AGO3, RP11-603J24.9, SIMC1, BIRC3, AL354828.2, PHF12, ZNF8, UGT8, ARRDC5, HMGN1P2, LY9, RP11-712B9.6, CXCL5, SMCR8, RP11-1113L8.6, RP11-62J1.3, BAZ1A,
UBR4, DNAJB7, RNF38, AC005086.2, PRDM4, PCF11, TNFAIP6, BRAF, CYP2F2P, NIPAL3, AFTPH, ZNF585A, PAPOLG, EIF4EP1, ZFC3H1, SOD2, SHISAL2A, ATXN2, POGZ, HLA-U, FGF9, ODCP, MTRNR2L8, ZNF675, USP34,
LRRC18, STK4, AKAP13, ELF1, KIAA1328, ZBTB24, RP11-307A17.2, USP37, RC3H1, DYRK1A, ASXL2, PDE6A, ZNF264, NPAP1, NCOA3, BTBD18, KAT6B, MTRNR2L2, B4GALT1, KDM7A, USP36, NIN, YLPM1, HEATR6, LAPTM5,
RP11-397P13.6, OPRM1, ITPKB, POU2F1, KDM3A, IGKV3D-7, IKZF1, BTLA, TAF3, PKNOX1, CEP350, TYW5, ALMS1, CTA-331F8.1, SELL, RPL21P123, TCP11L2, INO80D, IGLJ3, NFATC2, UTY, ZDHHC2, ITSN2, OR7A5, SLC7A6OS,
AL691477.1, RPS16P5, CTD-2547L16.3, CD55, COA1, TPT1P10, MAST3, ZNF562, DENND4A, PCDHA10, NCOA6, ZNF814, GID4, BCOR, RP11-455G16.1, TAF4B, TRPV3, INPP5F, IGKV3-20, CBFA2T2, IGHV2-26, SSH2, ZNF134, NCOA1, ATXN3,
VPS53, ATP6V0A2, ZNF236, PLAGL2, FARP2, AGO2, KDM3B, FCAR, TPM3P7, RAB21, EREG, ARL10, ZBTB21, CTA-276O3.4, ZNF782, BRWD3, TRBV24-1, HOOK3, SMIM31, TTC22, MAS1, PABPC1, ZNF746, AKR1B15, IGLV2-28,
QRSL1P3, RHD, SEBOX, ZNF652, ZNF233, BAZ2A, RNF111, SDK2, ARID1A, MAPK1IP1L, RFFL, PHLPP1, PHF20, ACOT11, EIF2AK3, TTC34, ADAMTSL3, HK2, SRRM1, ZNF609, AC074338.4, COBLL1, PRDM14, VN1R83P, ZNF490
